Compound: ODANACATIB
Species: Homo sapiens
Database: Probes & Drugs

Targets (7):
- CTSS (cathepsin S): inhibitor; biochemical pActivity 7.22; cellular pActivity 7.35
- CTSL (cathepsin L): biochemical pActivity 5.71; cellular pActivity 5.32
- CTSF (cathepsin F): biochemical pActivity 6.1
- CTSZ (cathepsin Z): inhibitor; biochemical pActivity 8.0
- CTSV (cathepsin V): biochemical pActivity 6.12
- CTSK (cathepsin K): inhibitor; covalent; biochemical pActivity 9.7; drug target
- CTSB (cathepsin B): biochemical pActivity 5.99; cellular pActivity 5.98
